Stat1 (signal transducer and activator of transcription 1) (part 3 of 5)
Mus musculus, TFLink, small- and large-scale evidence

Targets, continued:
Icam1, Icam2, Icam4, Icam5, Ice1, Ice2, Icmt, Icos, Icosl, Id1, Id2, Id3, Id4, Ide, Idh1, Idh2, Idh3a, Idh3b, Idh3g, Idi1, Idnk, Ido1, Ido2, Ids, Idua,
Ier2, Ier3, Ier3ip1, Ier5, Ier5l, Iffo1, Iffo2, Ifi202b, Ifi203, Ifi204, Ifi205, Ifi206, Ifi207, Ifi208, Ifi209, Ifi211, Ifi213, Ifi214, Ifi27, Ifi27l2a, Ifi30, Ifi35, Ifi44, Ifi47, Ifih1,
Ifit1, Ifit1bl1, Ifit1bl2, Ifit2, Ifit3, Ifit3b, Ifitm1, Ifitm10, Ifitm2, Ifitm3, Ifitm6, Ifitm7, Ifna1, Ifna13, Ifna14, Ifna4, Ifnar1, Ifnar2, Ifnb1, Ifng, Ifngr1, Ifngr2, Ifnl2, Ifnlr1, Ifrd1,
Ifrd2, Ift122, Ift140, Ift172, Ift20, Ift22, Ift25, Ift27, Ift38, Ift43, Ift46, Ift52, Ift54, Ift56, Ift57, Ift70a1, Ift70a2, Ift70b, Ift74, Ift80, Ift81, Ift88, Iftap, Igbp1, Igf1,
Igf1r, Igf2, Igf2bp1, Igf2bp2, Igf2bp3, Igf2r, Igfals, Igfbp2, Igfbp3, Igfbp4, Igfbp5, Igfbp6, Igfbp7, Igfbpl1, Igflr1, Igfn1, Igha, Ighg2c, Ighj1, Ighj2, Ighm, Ighmbp2, Ighv1-12, Ighv1-18, Ighv1-47,
Ighv1-56, Ighv1-58, Ighv1-62-1, Ighv1-67, Ighv2-9, Ighv8-5, Igkc, Igkv12-44, Igkv12-98, Igkv20-101-2, Igkv3-9, Igkv4-54, Igkv4-59, Igkv5-48, Igkv8-34, Iglc4, Iglj3p, Igll1, Iglon5, Igsf10, Igsf11, Igsf3, Igsf5, Igsf6, Igsf8,
Igsf9, Igsf9b, Igtp, Iigp1, Iigp1c, Ik, Ikbip, Ikbkb, Ikbke, Ikbkg, Ikzf2, Ikzf3, Ikzf4, Ikzf5, Il10, Il10ra, Il10rb, Il11, Il11ra1, Il12a, Il12b, Il12rb1, Il12rb2, Il13, Il13ra1,
Il15, Il15ra, Il16, Il17c, Il17d, Il17f, Il17ra, Il17rb, Il17rc, Il17rd, Il17re, Il18, Il18bp, Il18r1, Il18rap, Il1a, Il1b, Il1f9, Il1r1, Il1r2, Il1rap, Il1rapl2, Il1rl1, Il1rl2, Il1rn,
Il2, Il20ra, Il20rb, Il21, Il21r, Il22, Il22ra1, Il23a, Il23r, Il24, Il27, Il27ra, Il2ra, Il2rb, Il2rg, Il3, Il31, Il33, Il34, Il36a, Il3ra, Il4, Il4i1, Il4ra, Il6,
Il6ra, Il6st, Il7, Il7r, Il9r, Ildr1, Ildr2, Ilf2, Ilf3, Ilk, Ilkap, Ilrun, Immp1l, Immp2l, Immt, Imp3, Imp4, Impa1, Impa2, Impact, Impdh1, Impdh2, Ina, Inafm1, Inafm2,
Inava, Inca1, Incenp, Inf2, Ing1, Ing2, Ing3, Ing4, Ing5, Inhba, Inhbc, Inhbe, Inhca, Inip, Inka1, Inka2, Ino80, Ino80b, Ino80c, Ino80d, Ino80e, Inpp1, Inpp4a, Inpp4b, Inpp5a,
Inpp5b, Inpp5d, Inpp5e, Inpp5f, Inpp5j, Inpp5k, Inppl1, Insc, Insig1, Insig2, Insl6, Insm1, Insr, Insrr, Insyn1, Insyn2a, Insyn2b, Ints1, Ints10, Ints11, Ints12, Ints13, Ints14, Ints2, Ints3,
Ints4, Ints5, Ints6, Ints6l, Ints7, Ints8, Ints9, Intu, Invs, Ip6k1, Ip6k2, Ipcef1, Ipmk, Ipo11, Ipo13, Ipo4, Ipo5, Ipo7, Ipo8, Ipo9, Ipp, Ippk, Iqank1, Iqcb1, Iqcc,
Iqce, Iqcf3, Iqcf4, Iqcg, Iqch, Iqck, Iqcm, Iqgap1, Iqgap2, Iqgap3, Iqsec1, Iqsec2, Iqsec3, Irag1, Irag2, Irak1, Irak1bp1, Irak2, Irak3, Irak4, Ireb2, Irf1, Irf2, Irf2bp1, Irf2bp2,
Irf2bpl, Irf3, Irf4, Irf5, Irf6, Irf7, Irf8, Irf9, Irgc, Irgm1, Irgm2, Irgq, Irs1, Irs2, Irs3, Irs4, Irx1, Irx2, Irx5, Irx6, Isca1, Isca2, Iscu, Isg15, Isg20,
Isg20l2, Isl1, Isl2, Islr, Islr2, Ism1, Ism2, Isoc1, Isoc2a, Isoc2b, Ist1, Isy1, Isyna1, Itch, Itfg1, Itfg2, Itga1, Itga10, Itga11, Itga2, Itga2b, Itga3, Itga4, Itga5, Itga6,
Itga8, Itga9, Itgad, Itgal, Itgam, Itgav, Itgax, Itgb1, Itgb1bp1, Itgb1bp2, Itgb2, Itgb2l, Itgb3, Itgb3bp, Itgb4, Itgb5, Itgb7, Itgb8, Itgbl1, Itih1, Itih2, Itih4, Itih5, Itk, Itln1,
Itm2a, Itm2b, Itm2c, Itpa, Itpk1, Itpka, Itpkb, Itpkc, Itpr1, Itpr2, Itpr3, Itprid1, Itprid2, Itprip, Itpripl1, Itpripl2, Itsn1, Itsn2, Ivd, Ivl, Ivns1abp, Iws1, Izumo1, Izumo1r, Izumo3,
Izumo4, Jade1, Jade2, Jade3, Jag1, Jagn1, Jak1, Jak2, Jak3, Jakmip1, Jakmip3, Jam2, Jam3, Jaml, Jarid2, Jazf1, Jcad, Jdp2, Jkamp, Jmjd1c, Jmjd4, Jmjd6, Jmjd7, Jmjd8, Jmy,
Josd1, Josd2, Jph1, Jph2, Jph3, Jpt1, Jpt2, Jrk, Jrkl, Jsrp1, Jtb, Jun, Junb, Jund, Jup, Kalrn, Kank1, Kank2, Kank3, Kank4, Kansl1, Kansl1l, Kansl2, Kansl3, Kantr,
Kars1, Kash5, Kat14, Kat2a, Kat2b, Kat5, Kat6a, Kat6b, Kat7, Kat8, Katna1, Katnal1, Katnal2, Katnb1, Katnbl1, Katnip, Kazald1, Kazn, Kbtbd11, Kbtbd12, Kbtbd13, Kbtbd2, Kbtbd3, Kbtbd4, Kbtbd6,
Kbtbd7, Kbtbd8, Kcmf1, Kcna1, Kcna2, Kcna3, Kcna4, Kcna6, Kcna7, Kcnab1, Kcnab2, Kcnab3, Kcnb1, Kcnb2, Kcnc1, Kcnc2, Kcnc4, Kcnd1, Kcnd2, Kcnd3, Kcne1, Kcne3, Kcng1, Kcng2, Kcng3,
Kcng4, Kcnh1, Kcnh2, Kcnh3, Kcnh4, Kcnh5, Kcnh6, Kcnh8, Kcnip1, Kcnip2, Kcnip3, Kcnip4, Kcnj1, Kcnj10, Kcnj11, Kcnj12, Kcnj15, Kcnj16, Kcnj2, Kcnj4, Kcnj6, Kcnj8, Kcnk10, Kcnk12, Kcnk13,
Kcnk15, Kcnk16, Kcnk18, Kcnk2, Kcnk4, Kcnk5, Kcnk6, Kcnk7, Kcnk9, Kcnma1, Kcnmb1, Kcnmb4, Kcnn1, Kcnn2, Kcnn4, Kcnq1, Kcnq2, Kcnq3, Kcnq4, Kcnq5, Kcns1, Kcns3, Kcnt1, Kcnt2, Kcnu1,
Kcp, Kctd1, Kctd10, Kctd11, Kctd12, Kctd13, Kctd14, Kctd15, Kctd17, Kctd18, Kctd19, Kctd2, Kctd20, Kctd21, Kctd3, Kctd4, Kctd5, Kctd6, Kctd7, Kctd9, Kdelr1, Kdelr2, Kdelr3, Kdf1, Kdg4,
Kdm1a, Kdm1b, Kdm2b, Kdm3a, Kdm3b, Kdm4a, Kdm4b, Kdm4c, Kdm4d, Kdm5a, Kdm5b, Kdm5c, Kdm5d, Kdm6a, Kdm6b, Kdm7a, Kdm8, Kdr, Kdsr, Keap1, Khdc3, Khdc4, Khdrbs1, Khdrbs3, Khk,
Khnyn, Khsrp, Kiaa0100, Kiaa0895, Kiaa1522, Kidins220, Kif11, Kif12, Kif13a, Kif13b, Kif14, Kif15, Kif16b, Kif17, Kif18a, Kif18b, Kif19a, Kif19b, Kif1a, Kif1b, Kif1c, Kif20a, Kif20b, Kif21b, Kif22,
Kif23, Kif24, Kif26a, Kif2a, Kif2c, Kif3a, Kif3b, Kif3c, Kif4, Kif5b, Kif5c, Kif6, Kif7, Kif9, Kifap3, Kifbp, Kifc1, Kifc2, Kifc3, Kifc5b, Kin, Kir3dl1, Kir3dl2, Kirrel1, Kirrel2,
Kirrel3, Kiss1, Kiss1r, Kit, Kitl, Kiz, Klb, Klc1, Klc2, Klc3, Klc4, Klf10, Klf11, Klf13, Klf14, Klf15, Klf16, Klf2, Klf3, Klf4, Klf5, Klf7, Klf8, Klf9, Klhdc1,
Klhdc10, Klhdc2, Klhdc3, Klhdc4, Klhdc8a, Klhdc8b, Klhdc9, Klhl10, Klhl11, Klhl12, Klhl13, Klhl15, Klhl17, Klhl18, Klhl2, Klhl20, Klhl21, Klhl22, Klhl23, Klhl24, Klhl25, Klhl26, Klhl28, Klhl29, Klhl3,
Klhl31, Klhl32, Klhl33, Klhl35, Klhl36, Klhl41, Klhl42, Klhl5, Klhl6, Klhl7, Klhl8, Klhl9, Klk11, Klk12, Klk14, Klk1b11, Klk1b16, Klk1b8, Klk8, Klk9, Klra17, Klra2, Klra5, Klrb1, Klrb1b,
Klrb1c, Klrd1, Klre1, Klrg2, Klrh1, Klri1, Klrk1, Kmo, Kmt2a, Kmt2b, Kmt2d, Kmt2e, Kmt5a, Kmt5b, Kmt5c, Kncn, Kndc1, Kng2, Knl1, Knop1, Knstrn, Kntc1, Kpna1, Kpna2, Kpna3,
Kpna4, Kpna6, Kpna7, Kpnb1, Kptn, Krabd3, Kras, Krcc1, Kremen1, Kremen2, Kri1, Krit1, Krr1, Krt13, Krt15, Krt17, Krt18, Krt19, Krt222, Krt27, Krt28, Krt31, Krt33a, Krt35, Krt39,
Krt42, Krt6b, Krt7, Krt72, Krt74, Krt75, Krt76, Krt80, Krt81, Krt84, Krt86, Krt87, Krt9, Krt90, Krtap1-4, Krtap10-31, Krtap10-33, Krtap10-34, Krtap12-1, Krtap12-21, Krtap12-22, Krtap15-1, Krtap16-1, Krtap28-10, Krtap28-13,
Krtap4-23, Krtap4-25, Krtap4-7, Krtap9-5, Krtcap2, Krtcap3, Ksr1, Ksr2, Kti12, Ktn1, Kxd1, Ky, Kyat1, Kyat3, Kynu, L1cam, L1td1, L2hgdh, L3hypdh, L3mbtl1, L3mbtl2, L3mbtl3, L3mbtl4, Lacc1, Lactb,
Lactb2, Lactbl1, Lad1, Lag3, Lair1, Lama1, Lama2, Lama3, Lama4, Lama5, Lamb1, Lamb2, Lamb3, Lamc1, Lamc2, Lamc3, Lamp1, Lamp2, Lamp5, Lamtor1, Lamtor2, Lamtor3, Lamtor4, Lamtor5, Lancl1,
Lancl2, Lancl3, Lap3, Laptm4a, Laptm4b, Laptm5, Large1, Large2, Larp1, Larp1b, Larp4, Larp4b, Larp7, Lars1, Lars2, Las1l, Lasp1, Lat, Lat2, Lats1, Lats2, Lax1, Layn, Lbh, Lbhd1,
Lbp, Lbr, Lbx1, Lbx2, Lca5, Lca5l, Lcat, Lce1i, Lce3c, Lck, Lclat1, Lcmt1, Lcmt2, Lcn11, Lcn12, Lcn2, Lcn5, Lcn6, Lcn9, Lcor, Lcorl, Lcp1, Lcp2, Lct, Lctl,
Ldaf1, Ldah, Ldb1, Ldb3, Ldha, Ldhal6b, Ldhb, Ldhc, Ldhd, Ldlr, Ldlrad3, Ldlrad4, Ldlrap1, Leap2, Lect2, Lef1, Lefty1, Lefty2, Lekr1, Lemd1, Lemd2, Lemd3, Lenep, Leng1, Leng8,
Leng9, Leo1, Lep, Leprot, Leprotl1, Letm1, Letm2, Letmd1, Lfng, Lgals1, Lgals2, Lgals3, Lgals3bp, Lgals4, Lgals7, Lgals8, Lgals9, Lgalsl, Lgi1, Lgi4, Lgmn, Lgr4, Lgr5, Lgr6, Lhb,
Lhfpl1, Lhfpl2, Lhfpl3, Lhfpl5, Lhfpl6, Lhfpl7, Lhpp, Lhx1, Lhx2, Lhx3, Lhx4, Lhx5, Lhx6, Lhx8, Lhx9, Lias, Liat1, Lif, Lifr, Lig1, Lig3, Lig4, Lilra5, Lilra6, Lilrb4a,
Lilrb4b, Lim2, Lima1, Limch1, Limd1, Limd2, Lime1, Limk1, Limk2, Lims1, Lin28a, Lin37, Lin52, Lin54, Lin7b, Lin7c, Lin9, Lingo1, Lingo2, Lingo3, Lins1, Lipa, Lipe, Lipg, Liph,
Lipk, Lipn, Lipt1, Lipt2, Litaf, Litafd, Lix1, Lix1l, Llgl1, Llgl2, Llph, Lman1, Lman1l, Lman2, Lman2l, Lmbr1, Lmbr1l, Lmbrd1, Lmbrd2, Lmcd1, Lmf1, Lmf2, Lmln, Lmna, Lmnb1,
Lmnb2, Lmntd1, Lmo1, Lmo2, Lmo4, Lmo7, Lmod1, Lmod2, Lmtk2, Lmtk3, Lmx1a, Lnpep, Lnpk, Lnx2, Lonp1, Lonp2, Lonrf1, Lonrf2, Lonrf3, Lox, Loxl1, Loxl3, Loxl4, Lpar1, Lpar2,
Lpar3, Lpar5, Lpar6, Lpcat1, Lpcat2, Lpcat3, Lpcat4, Lpgat1, Lpin1, Lpin2, Lpin3, Lpl, Lpp, Lpxn, Lrat, Lratd1, Lratd2, Lrba, Lrch1, Lrch3, Lrch4, Lrfn1, Lrfn2, Lrfn4, Lrg1,
Lrguk, Lrif1, Lrig1, Lrig2, Lrig3, Lrit3, Lrmda, Lrp1, Lrp10, Lrp11, Lrp12, Lrp2, Lrp2bp, Lrp3, Lrp4, Lrp5, Lrp6, Lrp8, Lrpap1, Lrpprc, Lrr1, Lrrc1, Lrrc10, Lrrc10b, Lrrc14,
Lrrc14b, Lrrc15, Lrrc17, Lrrc2, Lrrc20, Lrrc23, Lrrc24, Lrrc25, Lrrc26, Lrrc27, Lrrc28, Lrrc32, Lrrc34, Lrrc37, Lrrc38, Lrrc39, Lrrc3b, Lrrc3c, Lrrc4, Lrrc40, Lrrc41, Lrrc42, Lrrc45, Lrrc46, Lrrc47,
Lrrc49, Lrrc4b, Lrrc4c, Lrrc51, Lrrc52, Lrrc55, Lrrc56, Lrrc57, Lrrc58, Lrrc59, Lrrc61, Lrrc63, Lrrc66, Lrrc69, Lrrc7, Lrrc71, Lrrc72, Lrrc73, Lrrc74b, Lrrc75a, Lrrc75b, Lrrc78, Lrrc8a, Lrrc8b, Lrrc8c,
Lrrc8d, Lrrc8e, Lrrc9, Lrrcc1, Lrrd1, Lrrfip1, Lrrfip2, Lrriq3, Lrriq4, Lrrk1, Lrrk2, Lrrn2, Lrrn3, Lrrn4cl, Lrrtm2, Lrrtm3, Lrsam1, Lrtm1, Lrtm2, Lrtm3, Lrwd1, Lsamp, Lsg1, Lsm1, Lsm10,
Lsm11, Lsm12, Lsm14a, Lsm14b, Lsm2, Lsm3, Lsm4, Lsm5, Lsm6, Lsm7, Lsm8, Lsmem1, Lsp1, Lsr, Lss, Lst1, Lta, Lta4h, Ltb, Ltb4r1, Ltb4r2, Ltbp1, Ltbp2, Ltbp4, Ltbr,
Ltc4s, Ltf, Ltk, Ltn1, LTO1, Ltv1, Luc7l, Luc7l2, Luc7l3, Lurap1, Luzp1, Lvrn, Lxn, Ly6a, Ly6c2, Ly6d, Ly6e, Ly6g, Ly6g5b, Ly6g5c, Ly6g6c, Ly6g6d, Ly6g6g, Ly6h, Ly6i,
Ly6k, Ly6l, Ly6m, Ly75, Ly86, Ly9, Ly96, Lyar, Lyl1, Lyn, Lypd1, Lypd2, Lypd3, Lypd4, Lypd5, Lypd6, Lypd6b, Lypla1, Lypla2, Lyrm1, Lyrm2, Lyrm4, Lyrm7, Lyrm9, Lyset,
Lysmd1, Lysmd2, Lysmd3, Lysmd4, Lyst, Lyve1, Lyz2, Lyzl1, Lyzl4, Lyzl6, Lzic, Lztfl1, Lztr1, Lzts1, Lzts2, Lzts3, M1ap, M6pr, Mab21l1, Mab21l2, Mab21l3, Mab21l4, Macc1, Macf1, Macir,
Maco1, Macrod1, Macrod2, Macroh2a1, Macroh2a2, Mad1l1, Mad2l1, Mad2l1bp, Mad2l2, Madcam1, Madd, Maea, Maf, Maf1, Mafa, Mafb, Maff, Mafg, Mafk, Mag, Mageb3, Maged1, Maged2, Magee1, Mageh1,
Magi1, Magi2, Magi3, Magix, Magoh, Magohb, Magt1, Maip1, Majin, Mak, Mak16, Mal, Mal2, Mall, Malsu1, Malt1, Mamdc2, Mamdc4, Maml1, Maml2, Maml3, Mamld1, Mamstr, Man1a, Man1a2,
Man1b1, Man1c1, Man2a1, Man2a2, Man2b1, Man2b2, Man2c1, Manba, Manbal, Manea, Maneal, Manf, Mansc1, Mansc4, Maoa, Map10, Map1a, Map1b, Map1lc3a, Map1lc3b, Map1s, Map2, Map2k1, Map2k2, Map2k3,
Map2k4, Map2k5, Map2k6, Map2k7, Map3k1, Map3k10, Map3k11, Map3k12, Map3k14, Map3k15, Map3k19, Map3k2, Map3k20, Map3k21, Map3k3, Map3k4, Map3k5, Map3k6, Map3k7, Map3k8, Map3k9, Map4, Map4k1, Map4k2, Map4k3,
Map4k4, Map4k5, Map6, Map6d1, Map7, Map7d1, Map7d2, Map9, Mapda, Mapk1, Mapk10, Mapk11, Mapk12, Mapk14, Mapk15, Mapk1ip1, Mapk1ip1l, Mapk3, Mapk4, Mapk6, Mapk7, Mapk8, Mapk8ip1, Mapk8ip2, Mapk8ip3,
Mapk9, Mapkap1, Mapkapk2, Mapkapk3, Mapkapk5, Mapkbp1, Mapre1, Mapre2, Mapre3, Mapt, Marchf1, Marchf10, Marchf11, Marchf2, Marchf3, Marchf4, Marchf5, Marchf6, Marchf7, Marchf8, Marchf9, Marcks, Marcksl1, Marco, Marf1,
Mark1, Mark2, Mark3, Mark4, Mars1, Mars2, Marveld1, Marveld2, Marveld3, Mas1, Maskbp3, Masp1, Masp2, Mast1, Mast2, Mast3, Mast4, Mastl, Mat2a, Mat2b, Matcap1, Matk, Matn1, Matn2, Matn3,
Matn4, Matr3, Mau2, Mavs, Max, Mbd2, Mbd3, Mbd4, Mbd5, Mbd6, Mbip, Mblac1, Mblac2, Mbnl1, Mbnl2, Mbnl3, Mboat1, Mboat2, Mboat7, Mbp, Mbtd1, Mbtps1, Mbtps2, Mc1r, Mc2r,
Mc3r, Mc4r, Mc5r, Mcam, Mcat, Mcc, Mccc1, Mccc2, Mcee, Mcemp1, Mcf2l, Mcfd2, Mchr1, Mcidas, Mcl1, Mcm10, Mcm2, Mcm3, Mcm3ap, Mcm4, Mcm6, Mcm7, Mcm8, Mcm9, Mcmbp,
Mcmdc2, Mcoln1, Mcoln2, Mcph1, Mcrip1, Mcrip2, Mcrs1, Mctp1, Mctp2, Mcts1, Mcts2, Mcu, Mcub, Mcur1, Mdc1, Mdfic, Mdga1, Mdga2, Mdh1, Mdh1b, Mdh2, Mdk, Mdm2, Mdm4, Mdn1,
Mdp1, Me1, Me2, Me3, Mea1, Meaf6, Meak7, Mecom, Mecp2, Mecr, Med1, Med10, Med11, Med12, Med12l, Med13, Med13l, Med14, Med15, Med16, Med17, Med18, Med19, Med20, Med21,
Med22, Med24, Med25, Med26, Med27, Med28, Med29, Med30, Med31, Med4, Med6, Med7, Med8, Med9, Medag, Mef2a, Mef2b, Mef2c, Mef2d, Mefv, Megf10, Megf11, Megf6, Megf8, Megf9,
Mei1, Mei4, Meig1, Meikin, Meiob, Meioc, Meiosin, Meis1, Meis2, Meis3, Melk, Meltf, Memo1, Men1, Meox2, Mep1a, Mepce, Mertk, Mesd, Mesp1, Mest, Met, Metap1, Metap1d, Metap2,
Metrn, Metrnl, Mettl1, Mettl13, Mettl14, Mettl15, Mettl16, Mettl17, Mettl18, Mettl2, Mettl21a, Mettl21c, Mettl21e, Mettl22, Mettl23, Mettl24, Mettl25, Mettl25b, Mettl26, Mettl27, Mettl28, Mettl3, Mettl4, Mettl5, Mettl6,
Mettl8, Mettl9, Mex3a, Mex3b, Mex3c, Mex3d, Mfap1a, Mfap1b, Mfap2, Mfap3, Mfap3l, Mfap4, Mfap5, Mff, Mfge8, Mfhas1, Mfn1, Mfn2, Mfng, Mfrp, Mfsd1, Mfsd11, Mfsd12, Mfsd2a, Mfsd2b,
Mfsd6, Mfsd6l, Mfsd8, Mga, Mgam, Mgarp, Mgat1, Mgat2, Mgat3, Mgat4a, Mgat4b, Mgat4d, Mgat4e, Mgat5, Mgat5b, Mgl2, Mgll, Mgme1, Mgmt, Mgp, Mgrn1, Mgst1, Mgst2, Mgst3, Mia2,
Mia3, Mib1, Mib2, Mical1, Mical2, Mical3, Micall1, Micall2, Micos10, Micos13, Micu1, Micu2, Micu3, Mid1, Mid1ip1, Mid2, Mideas, Midn, Mief1, Mief2, Mien1, Mier1, Mier2, Mier3, Mif,
Mif4gd, Miga1, Miga2, Miip, Milr1, Mims1, Mims2, Minar1, Mindy1, Mindy2, Mindy3, Mindy4, Mindy4b-ps, Mink1, Minpp1, Mios, Miox, Mipep, Mipol1, Mis12, Mis18a, Mis18bp1, Misfa, Misp, Misp3,
Mitd1, Mitf, Mix23, Mixl1, Mki67, Mkks, Mkln1, Mknk1, Mknk2, Mkrn1, Mkrn2, Mkrn3, Mks1, Mkx, Mlec, Mlf1, Mlf2, Mlh1, Mlh3, Mlkl, Mllt1, Mllt10, Mllt11, Mllt3, Mllt6,
Mlph, Mlst8, Mlx, Mlxip, Mlxipl, Mlycd, Mmaa, Mmab, Mmachc, Mmadhc, Mmd, Mme, Mmel1, Mmgt1, Mmgt2, Mmp10, Mmp11, Mmp12, Mmp13, Mmp14, Mmp15, Mmp16, Mmp17, Mmp19, Mmp1a,
Mmp21, Mmp23, Mmp24, Mmp25, Mmp27, Mmp28, Mmp8, Mmp9, Mmrn2, Mms19, Mms22l, Mmut, Mn1, Mnat1, Mnd1, Mndal, Mnmip1, Mns1, Mnt, Mnx1, Moap1, Mob1a, Mob1b, Mob2, Mob3a,
Mob3b, Mob3c, Mob4, Mocos, Mocs1, Mocs2, Mocs3, Mogat1, Mogat2, Mogs, Mok, Mon1a, Mon1b, Mon2, Morc1, Morc2a, Morc2b, Morc3, Morc4, Morf4l1, Morf4l2, Morn1, Morn2, Morn3, Morn4,
Morn5, Mosmo, Mospd1, Mospd2, Mospd3, Mov10, Mov10l1, Moxd1, Mpc1, Mpc2, Mpdu1, Mpdz, Mpeg1, Mpg, Mphosph10, Mphosph6, Mphosph8, Mphosph9, Mpi, Mpig6b, Mpl, Mplkip, Mpnd, Mpo, Mpp1,
Mpp2, Mpp4, Mpp7, Mppe1, Mpped1, Mpped2, Mprip, Mpst, Mpv17, Mpv17l, Mpv17l2, Mpz, Mpzl1, Mpzl3, Mr1, Mrap2, Mras, Mrc1, Mrc2, Mre11a, Mreg, Mrfap1, Mrgbp, Mrgprb1, Mrgpre,
Mrgprf, Mrgprg, Mri1, Mrm1, Mrm2, Mrm3, Mrnip, Mro, Mroh1, Mroh2a, Mroh3, Mroh5, Mroh6, Mroh7, Mroh8, Mrpl1, Mrpl10, Mrpl11, Mrpl12, Mrpl13, Mrpl14, Mrpl15, Mrpl16, Mrpl17, Mrpl18,
Mrpl19, Mrpl2, Mrpl20, Mrpl21, Mrpl22, Mrpl23, Mrpl24, Mrpl27, Mrpl28, Mrpl3, Mrpl30, Mrpl32, Mrpl33, Mrpl34, Mrpl35, Mrpl36, Mrpl37, Mrpl38, Mrpl39, Mrpl4, Mrpl40, Mrpl41, Mrpl42, Mrpl43, Mrpl44,
Mrpl45, Mrpl46, Mrpl47, Mrpl48, Mrpl49, Mrpl50, Mrpl51, Mrpl52, Mrpl53, Mrpl54, Mrpl55, Mrpl57, Mrpl58, Mrpl9, Mrps10, Mrps11, Mrps12, Mrps14, Mrps15, Mrps16, Mrps17, Mrps18a, Mrps18b, Mrps18c, Mrps2,
Mrps21, Mrps22, Mrps23, Mrps24, Mrps25, Mrps26, Mrps27, Mrps28, Mrps30, Mrps31, Mrps33, Mrps34, Mrps35, Mrps5, Mrps6, Mrps7, Mrps9, Mrrf, Mrs2, Mrtfa, Mrtfb, Mrto4, Ms4a1, Ms4a12, Ms4a13,
Ms4a14, Ms4a15, Ms4a19, Ms4a20, Ms4a4a, Ms4a4b, Ms4a4c, Ms4a4d, Ms4a6b, Ms4a6c, Ms4a6d, Ms4a7, Msantd1, Msantd2, Msantd3, Msantd4, Msc, Msgn1, Msh2, Msh3, Msh4, Msh5, Msh6, Msi1, Msi2,
Msl1, Msl2, Msl3, Msl3l2, Msln, Mslnl, Msmb, Msmo1, Msmp, Msn, Msr1, Msra, Msrb1, Msrb2, Msrb3, Mss51, Mst1, Mst1r, Msto1, Msx1, Msx2, Msx3, Mt-Cyb, Mt1, Mt2,
Mt3, Mt4, Mta1, Mta2, Mta3, Mtap, Mtarc1, Mtarc2, Mtbp, Mtch1, Mtch2, Mtcl1, Mtcl2, Mtco1, Mtcp1, Mtdh, Mterf1a, Mterf1b, Mterf2, Mterf3, Mterf4, Mtf1, Mtf2, Mtfmt, Mtfp1,
Mtfr1, Mtfr1l, Mtfr2, Mtg1, Mtg2, Mthfd1, Mthfd1l, Mthfd2, Mthfd2l, Mthfr, Mthfs, Mthfsd, Mthfsl, Mtif2, Mtif3, Mtln, Mtm1, Mtmr1, Mtmr10, Mtmr11, Mtmr12, Mtmr14, Mtmr2, Mtmr3, Mtmr4,
Mtmr6, Mtmr7, Mtmr9, Mtnap1, Mtnd1, Mtnd2, Mtnd3, Mtnd4, Mtnd4l, Mtnd5, Mtnd6, Mtnr1a, Mto1, Mtor, Mtpap, Mtpn, Mtr, Mtres1, Mtrex, Mtrf1, Mtrf1l, Mtrr, Mtss1, Mtss2, Mttp,
Mturn, Mtus1, Mtus2, Mtx1, Mtx2, Mtx3, Muc1, Muc13, Muc17, Muc2, Muc20, Muc21, Muc4, Muc5b, Muc6, Mucl1, Mul1, Mus81, Mustn1, Mutyh, Mvb12a, Mvb12b, Mvd, Mvk, Mvp,
Mx1, Mx2, Mxd1, Mxd3, Mxd4, Mxi1, Mxra7, Mxra8, Myadm, Myadml2, Myb, Mybbp1a, Mybl2, Mybpc1, Mybpc2, Mybpc3, Mybph, Myc, Mycbp, Mycbp2, Mycbpap, Mycl, Mycn, Myct1, Myd88,
Mydgf, Myef2, Myf5, Myg1, Myh10, Myh11, Myh14, Myh2, Myh3, Myh6, Myh7, Myh7b, Myh9, Myl12a, Myl12b, Myl2, Myl3, Myl4, Myl6, Myl6b, Myl7, Myl9, Mylip, Mylk, Mylk2,
Mylk3, Mylpf, Mymx, Mynn, Myo10, Myo15a, Myo15b, Myo18a, Myo18b, Myo19, Myo1b, Myo1c, Myo1d, Myo1e, Myo1f, Myo1g, Myo1h, Myo3b, Myo5a, Myo5b, Myo6, Myo7a, Myo7b, Myo9a, Myo9b,
Myoc, Myocd, Myod1, Myof, Myog, Myom1, Myom3, Myorg, Myoz1, Myoz3, Mypop, Myrf, Myrip, Mysm1, Myt1, Myt1l, Myzap, Mzb1, Mzf1, Mzt1, Mzt2, N4bp1, N4bp2, N4bp2l1, N4bp2l2,
N4bp3, Naa10, Naa12, Naa15, Naa16, Naa20, Naa25, Naa30, Naa35, Naa38, Naa40, Naa50, Naa60, Naa80, Naaa, Naalad2, Nab1, Nab2, Nabp1, Nabp2, Naca, Nacad, Nacc1, Nacc2, Nadk,
Nadk2, Nadsyn1, Nae1, Naf1, Naga, Nagk, Naglu, Nagpa, Nags, Naif1, Naip2, Naip5, Naip6, Nalf1, Nampt, Nanos1, Nanos2, Nanp, Nans, Nap1l1, Nap1l2, Nap1l4, Nap1l5, Napa, Napb,
Napepld, Napg, Naprt, Napsa, Narf, Nars1, Nars2, Nasp, Nat10, Nat14, Nat2, Nat8f1, Nat8f4, Nat8l, Nat9, Natd1, Nav1, Nav2, Nav3, Naxd, Naxe, Nbas, Nbdy, Nbea, Nbeal1,
Nbeal2, Nbl1, Nbn, Nbr1, Ncald, Ncam1, Ncam2, Ncan, Ncapd2, Ncapg, Ncapg2, Ncaph, Ncaph2, Ncbp1, Ncbp2, Ncbp2as2, Ncbp3, Nccrp1, Ncdn, Nceh1, Ncf1, Ncf2, Ncf4, Nck1, Nck2,
Nckap1, Nckap1l, Nckap5, Nckap5l, Nckipsd, Ncln, Ncmap, Ncoa1, Ncoa2, Ncoa4, Ncoa5, Ncoa6, Ncoa7, Ncor2, Ncr1, Ncs1, Ncstn, Ndc1, Ndc80, Nde1, Ndel1, Ndfip1, Ndfip2, Ndn, Ndnf,
Ndor1, Ndrg1, Ndrg2, Ndrg3, Ndrg4, Ndst1, Ndst2, Ndst3, Ndufa1, Ndufa10, Ndufa11, Ndufa12, Ndufa13, Ndufa2, Ndufa3, Ndufa5, Ndufa6, Ndufa7, Ndufa8, Ndufa9, Ndufab1, Ndufaf1, Ndufaf2, Ndufaf3, Ndufaf4,
Ndufaf5, Ndufaf6, Ndufaf7, Ndufaf8, Ndufb10, Ndufb11, Ndufb11b, Ndufb2, Ndufb3, Ndufb4, Ndufb5, Ndufb6, Ndufb7, Ndufb8, Ndufb9, Ndufc1, Ndufc2, Ndufs1, Ndufs2, Ndufs3, Ndufs4, Ndufs5, Ndufs6, Ndufs7, Ndufs8,
Ndufv1, Ndufv2, Ndufv3, Nebl, Necab1, Necab2, Necab3, Necap1, Necap2, Nectin1, Nectin2, Nectin3, Nectin4, Nedd1, Nedd4, Nedd4l, Nedd8, Nedd9, Nefh, Nefl, Negr1, Neil1, Neil2, Neil3, Nek1,
Nek10, Nek11, Nek2, Nek3, Nek4, Nek5, Nek6, Nek7, Nek8, Nek9, Nelfa, Nelfb, Nelfcd, Nelfe, Nell1, Nell2, Nemf, Nemp1, Nemp2, Nepn, Nes, Net1, Neu1, Neu2, Neu3,
Neurl1a, Neurl1b, Neurl2, Neurl3, Neurl4, Neurog1, Neurog3, Nexn, Nf1, Nf2, Nfam1, Nfasc, Nfat5, Nfatc2, Nfatc2ip, Nfatc3, Nfatc4, Nfe2l1, Nfe2l2, Nfe2l3, Nfia, Nfic, Nfil3, Nfix, Nfkb1,
Nfkb2, Nfkbia, Nfkbib, Nfkbid, Nfkbie, Nfkbil1, Nfkbiz, Nfrkb, Nfs1, Nfu1, Nfx1, Nfxl1, Nfya, Nfyb, Nfyc, Ngb, Ngdn, Ngef, Ngly1, Ngrn, Nhej1, Nherf1, Nherf2, Nhlh1, Nhlrc1,
Nhlrc2, Nhlrc3, Nhlrc4, Nhp2, Nhs, Nhsl1, Nhsl2, Niban1, Niban2, Niban3, Nicn1, Nicol1, Nid2, Nif3l1, Nifk, Nim1k, Nin, Ninj1, Ninj2, Ninl, Nip7, Nipa1, Nipa2, Nipal1, Nipal3,
Nipbl, Nipsnap1, Nipsnap2, Nipsnap3a, Nipsnap3b, Nisch, Nit1, Nit2, Nkain1, Nkain3, Nkain4, Nkap, Nkapd1, Nkapl, Nkd1, Nkd2, Nkg7, Nkiras1, Nkiras2, Nkpd1, Nkrf, Nktr, Nkx1-1, Nkx1-2, Nkx2-1,
Nkx2-2, Nkx2-3, Nkx2-4, Nkx2-6, Nkx2-9, Nkx3-1, Nkx3-2, Nkx6-1, Nle1, Nlgn1, Nlgn2, Nlgn3, Nlk, Nln, Nlrc3, Nlrc4, Nlrc5, Nlrp10, Nlrp12, Nlrp1a, Nlrp1b, Nlrp3, Nlrp4f, Nlrp6, Nlrp9b,
Nlrx1, Nmb, Nmbr, Nmd3, Nme1, Nme2, Nme3, Nme4, Nme5, Nme6, Nme7, Nme8, Nme9, Nmi, Nmnat1, Nmnat2, Nmnat3, Nmral1, Nmrk1, Nmrk2, Nms, Nmt1, Nmt2, Nmu, Nnat,
Nnmt, Nnt, Noa1, Noazfp, Nob1, Nobox, Noc2l, Noc3l, Noc4l, Noct, Nod1, Nod2, Nog, Nol10, Nol11, Nol12, Nol3, Nol4, Nol4l, Nol6, Nol7, Nol8, Nol9, Nolc1, Nom1,
Nomo1, Nono, Nop10, Nop14, Nop16, Nop2, Nop53, Nop56, Nop58, Nop9, Nopchap1, Nos1, Nos1ap, Nos2, Nos3, Nosip, Nostrin, Notch1, Notch3, Notch4, Noto, Notum, Nova2, Nox1, Nox4,
Noxa1, Noxo1, Npas1, Npas2, Npat, Npbwr1, Npc1, Npc1l1, Npc2, Npcd, Npdc1, Npepl1, Npepps, Npff, Npffr1, Nphp1, Nphp3, Nphp4, Nphs1, Nphs2, Npl, Nploc4, Npm1, Npm2, Npm3,
Npnt, Nppb, Nppc, Npr1, Npr2, Npr3, Nprl2, Nprl3, Npsr1, Nptn, Nptx1, Nptx2, Nptxr, Npy, Npy4r, Nqo1, Nqo2, Nr0b2, Nr1d1, Nr1d2, Nr1h2, Nr1h3, Nr1i2, Nr1i3, Nr2c1,
Nr2c2, Nr2c2ap, Nr2e1, Nr2e3, Nr2f1, Nr2f2, Nr2f6, Nr3c2, Nr4a1, Nr4a2, Nr4a3, Nr5a1, Nr6a1, Nradd, Nrap, Nrarp, Nras, Nrbf2, Nrbp1, Nrbp2, Nrdc, Nrde2, Nrep, Nrf1, Nrg1,
Nrg2, Nrg3, Nrg4, Nrgn, Nrip1, Nrip2, Nrip3, Nrm, Nrn1, Nrn1l, Nrp1, Nrp2, Nrros, Nrsn1, Nrtn, Nrxn1, Nrxn2, Nrxn3, Nsa2, Nscme3l, Nsd1, Nsd2, Nsd3, Nsdhl, Nsf,
Nsfl1c, Nsg1, Nsg2, Nsl1, Nsmaf, Nsmce1, Nsmce2, Nsmce3, Nsmce4a, Nsmf, Nsrp1, Nsun2, Nsun3, Nsun4, Nsun5, Nsun6, Nsun7, Nt5c, Nt5c1a, Nt5c2, Nt5c3, Nt5c3b, Nt5dc1, Nt5dc2, Nt5dc3,
Nt5e, Nt5el, Nt5m, Ntan1, Ntaq1, Ntf5, Nthl1, Ntm, Ntmt1, Ntn1, Ntn3, Ntn4, Ntn5, Ntng1, Ntng2, Ntpcr, Ntrk1, Ntrk2, Ntrk3, Ntsr1, Nuak1, Nuak2, Nub1, Nubp1, Nubp2,
Nubpl, Nucb1, Nucb2, Nucks1, Nucleolin, Nudc, Nudcd1, Nudcd2, Nudcd3, Nudt1, Nudt13, Nudt14, Nudt16, Nudt16l1, Nudt17, Nudt18, Nudt19, Nudt2, Nudt21, Nudt22, Nudt3, Nudt4, Nudt5, Nudt6, Nudt7,
Nudt8, Nudt9, Nuf2, Nufip1, Nufip2, Nuggc, Numa1, Numb, Numbl, Nup107, Nup133, Nup153, Nup155, Nup160, Nup188, Nup205, Nup210, Nup210l, Nup214, Nup35, Nup37, Nup42, Nup43, Nup50, Nup50l,
Nup54, Nup58, Nup85, Nup88, Nup93, Nupr1, Nupr2, Nus1, Nusap1, Nutf2, Nutm1, Nvl, Nwd1, Nwd2, Nxf1, Nxf2, Nxn, Nxnl1, Nxnl2, Nxpe2, Nxpe3, Nxpe5, Nxph1, Nxph2, Nxph3,
Nxt1, Nxt2, Nyap1, Nyap2, Nynrin, Oacyl, Oaf, Oard1, Oas1a, Oas1b, Oas1c, Oas1e, Oas1g, Oas2, Oas3, Oasl1, Oasl2, Oat, Oaz1, Oaz2, Obi1, Obox8, Obp2b, Obscn, Obsl1,
Oca2, Ocel1, Ociad1, Ociad2, Ocln, Ocrl, Ocstamp, Odad1, Odad3, Odad4, Odc1, Odf2, Odf2l, Odr4, Ofd1, Oga, Ogdh, Ogdhl, Ogfod1, Ogfod2, Ogfod3, Ogfr, Ogfrl1, Ogg1, Ogt,
Oip5, Oit3, Ola1, Olfm1, Olfm2, Olfm3, Olfml2a, Olfml2b, Olfml3, Olig1, Olig3, Olr1, Oma1, Omp, Onecut1, Onecut2, Onecut3, Oosp1, Oosp2, Opa1, Opa3, Opalin, Opcml, Ophn1, Oplah,
Opn1sw, Opn3, Oprd1, Oprl1, Optc, Optn, Or10aa1, Or10aa3, Or10ag2, Or10am5, Or10g1b, Or10g7, Or10j5, Or10v9, Or11h6, Or11i1, Or12e8, Or12j4, Or12k5, Or13e8, Or13j1, Or13p3, Or1f12, Or1l4b, Or1o1,
Or1o11, Or1o3, Or1q1, Or2ag17, Or2ag18, Or2ag2b, Or2at1, Or2b11, Or2c1, Or2d2b, Or2n1e, Or2r2, Or2t43, Or2t45, Or2v1, Or2w3b, Or2y11, Or2y1b, Or2z2, Or2z9, Or4c10, Or4c11b, Or4c122, Or4c29, Or4c3,
Or4c35, Or4c3d, Or4f15, Or4f47, Or4f61, Or4k38, Or4k47, Or4k6, Or51a24, Or51b4, Or51f1, Or51k7, Or51l4, Or51r1, Or52ac1, Or52b3, Or52d1, Or52e15, Or52e2, Or52h2, Or52n1, Or52n4, Or52z1, Or56a4, Or5a3,
Or5af2, Or5ak20, Or5au1, Or5b24, Or5b95, Or5g9, Or5k1, Or5l13, Or5m3b, Or5p1, Or5p62, Or5p64, Or5p76, Or5v1, Or5w19, Or5w20, Or6c1, Or6c1b, Or6c205, Or6c3, Or6c3b, Or6d12, Or6d13, Or6e1, Or7e177,
Or7g26, Or7g34, Or8b12i, Or8b53, Or8g2, Or8g50, Or8g51, Or8k17, Or9a4, Or9m1, Orai1, Orai2, Orai3, Orc1, Orc2, Orc3, Orc4, Orc5, Orc6, Orm1, Orm2, Ormdl1, Ormdl2, Ormdl3, Os9,
Osbp, Osbp2, Osbpl10, Osbpl11, Osbpl1a, Osbpl2, Osbpl3, Osbpl5, Osbpl6, Osbpl7, Osbpl8, Osbpl9, Oscar, Oscp1, Oser1, Osgep, Osgepl1, Osgin1, Osgin2, Osm, Osmr, Osr2, Ost4, Ostc, Ostf1,
Ostm1, Otc, Otog, Otogl, Otop1, Otop2, Otop3, Otos, Otp, Otub1, Otub2, Otud1, Otud3, Otud4, Otud5, Otud6b, Otud7a, Otud7b, Otulin, Otulinl, Otx1, Ovca2, Ovgp1, Ovol1, Ovol2,
Oxa1l, Oxct1, Oxct2a, Oxld1, Oxnad1, Oxr1, Oxsm, Oxsr1, Oxt, Oxtr, P2rx1, P2rx2, P2rx3, P2rx4, P2rx5, P2rx6, P2rx7, P2ry1, P2ry10b, P2ry12, P2ry13, P2ry14, P2ry2, P2ry6, P3h1,
P3h2, P3h3, P3h4, P3r3urf, P4ha1, P4ha2, P4ha3, P4hb, P4htm, Pa2g4, Pabir1, Pabir2, Pabpc1, Pabpc1l, Pabpc2, Pabpc4, Pabpc6, Pabpn1, Pabpn1l, Pacc1, Pacrg, Pacrgl, Pacs1, Pacs2, Pacsin1,
Pacsin2, Pacsin3, Padi1, Padi2, Padi3, Padi4, Padi6, Paf1, Pafah1b1, Pafah1b2, Pafah1b3, Pafah2, Pag1, Pagr1a, Pagr1b, Paics, Paip1, Paip2, Paip2b, Pak1, Pak1ip1, Pak2, Pak3, Pak4, Pak6,
Pakap, Palb2, Pald1, Palld, Palm, Palm3, Pals1, Pals2, Pam, Pam16, Pan2, Pan3, Pank1, Pank2, Pank3, Pank4, Panx1, Panx2, Panx3, Paox, Papln, Papola, Papolb, Papolg, Pappa,
Papss1, Paqr3, Paqr4, Paqr5, Paqr6, Paqr7, Paqr8, Paqr9, Pard3, Pard3b, Pard6a, Pard6b, Pard6g, Parg, Park7, Parl, Parn, Parp10, Parp11, Parp12, Parp14, Parp16, Parp2, Parp3, Parp4
